Organism: Homo sapiens
Source: Harmonizome dataset DisGeNET Gene-Disease Associations
Set type: disease
Association: gene-disease associations curated from genetic association studies
Measurement: genetic association by data aggregation from genome-wide association and other genetic association studies

Genes (8):
ALB, CSF3, DECR1, G6PC1, G6PC3, HIF1A, SLC37A4, TRAPPC4

Gene set: Glucose-6-Phosphate Transport Defect
Link: https://www.disgenet.org/browser/0/1/0/C0268146
